Organism: Homo sapiens
Source: Enrichr library Transcription Factor PPIs
Set type: proteins that physically interact with the named protein or belong to its complex

Genes (66):
ARF1, ATF1, BCL6, BUB3, CEBPA, CEBPB, CEBPD, CEBPE, CREBBP, CREM, CSF1R, CSF2RA, CSF3R, CSNK2A1, DIS3, DNMT3B, ERG, ETS1, ETS2, ETV1, FLT3, FOS, FUS, GATA1, GATA2,
GATA3, GFI1, HDAC1, HDAC3, HMGA1, HOXA10, IRF1, IRF4, IRF8, JUN, KPNA2, MAPK8, MECP2, MITF, NAB2, NFATC1, NFKB1, NFYA, NONO, PARP1, PIM1, PIP, PML, POP4, PRKDC,
RARA, RB1, RUNX1, RUNX1T1, SIN3A, SKI, SMAD3, SOST, SPIB, SSRP1, TBP, TMX1, VAV1, XRCC5, XRCC6, ZNF300

Gene set: SPI1
